GO term: chondrocyte proliferation
Species: Sus scrofa
Database: Gene Ontology annotations
Description: The multiplication or reproduction of chondrocytes by cell division, resulting in the expansion of their population. A chondrocyte is a polymorphic cell that forms cartilage.
Identifier: GO:0035988
Synonyms: cartilage cell proliferation; chondrocyte cell proliferation
Parent terms: is a cell population proliferation
Aspect: biological process
Evidence codes: IEA electronic annotation

Genes annotated directly: involved in, IEA (4):
- DDR2 (discoidin domain receptor tyrosine kinase 2)
- HMGA2 (high mobility group AT-hook 2)
- NPR2 (natriuretic peptide receptor 2)
- SLC26A2 (solute carrier family 26 member 2)
